GO term: NAD+-protein-glutamate ADP-ribosyltransferase activity
Species: Macaca mulatta
Database: Gene Ontology annotations
Description: Catalysis of the reaction: L-glutamyl-[protein] + NAD+ = 5-O-(ADP-D-ribosyl)-L-glutamyl-[protein] + nicotinamide.
Identifier: GO:0140807
Parent terms: is a NAD+-protein mono-ADP-ribosyltransferase activity
Aspect: molecular function
Evidence codes: IBA biological aspect of ancestor; IEA electronic annotation

Genes annotated directly (3):
- PARP1 (poly(ADP-ribose) polymerase 1): enables, IBA; IEA
- PARP2 (poly(ADP-ribose) polymerase 2): enables, IEA; IBA
- PARP3 (poly(ADP-ribose) polymerase family member 3): enables, IBA; IEA

Genes annotated directly: enables, IEA (7):
PARP4, TNKS, PARP14, LOC717978, TNKS2, PARP15, PARP16
